Phenotype: abnormal ureteric bud morphology
Species: Mus musculus
Database: Mouse Genome Informatics, Mammalian Phenotype annotations of single-gene genotypes
Description: any structural anomaly of the epithelial swelling on the metanephric duct that elongates to invade the adjacent metanephric mesenchyme; interactions between the ureteric bud and the metanephric mesenchyme leads to the initiation of outgrowth and repetitive branching of the UB that ultimately generates the definitive renal collecting system and induces formation of renal vesicles from the mesenchyme tissue
Identifier: MP:0006032
Synonyms: abnormal mesonephric diverticulum morphology; abnormal UB morphology
Parent terms: is a abnormal urinary system development
Child terms with annotated genes: absent ureteric bud (8); small ureteric bud (2); ectopic ureteric bud (7); abnormal branching involved in ureteric bud morphogenesis (45); abnormal ureteric bud elongation (13); abnormal metanephric ureteric bud development (5); abnormal ureteric bud tip morphology (6); abnormal ureteric bud trunk morphology (1)

Genes whose perturbation gives this phenotype (19):
- Amer1 (APC membrane recruitment 1): Amer1<tm1.2Nbar>/Y PMID:21571217
- Bag6 (BCL2-associated athanogene 6): Bag6<tm1Pmc>/Bag6<tm1Pmc> PMID:16287848
- Cdh4 (cadherin 4): Cdh4<tm1Semb>/Cdh4<tm1Semb> PMID:11839813
- Dlg1 (discs large MAGUK scaffold protein 1): Dlg1<tm1Jhm>/Dlg1<tm1Jhm> PMID:17172448
- Fras1 (Fraser extracellular matrix complex subunit 1): Fras1<bl>/Fras1<bl> PMID:12766769
- Gdnf (glial cell line derived neurotrophic factor): Gdnf<tm1Lmgd>/Gdnf<+> PMID:8657307
- Gen1 (GEN1, Holliday junction 5' flap endonuclease): Gen1<Tn(pb-Act-RFP)1.1Zhu>/Gen1<Tn(pb-Act-RFP)1.1Zhu> PMID:29483821
- Gfra1 (glial cell line derived neurotrophic factor family receptor alpha 1): Gfra1<tm1Jmi>/Gfra1<tm1Jmi> PMID:9728913
- Gpc3 (glypican 3): Gpc3<tm1Fil>/Y PMID:10402475; Gpc3<tm1Fil>/Gpc3<+> PMID:10402475; Gpc3<tm1Fil>/Gpc3<tm1Fil> PMID:10402475
- Greb1l (growth regulation by estrogen in breast cancer-like): Greb1l<em1Cjea>/Greb1l<em1Cjea> PMID:29100091
- Hs2st1 (heparan sulfate 2-O-sulfotransferase 1): Hs2st1<Gt(pGT1.8TM)ST125Nimr>/Hs2st1<Gt(pGT1.8TM)ST125Nimr> PMID:9637690
- Lrp4 (low density lipoprotein receptor-related protein 4): Lrp4<tm2Her>/Lrp4<tm2Her> PMID:20454682
- Notch2 (notch 2): Notch2<tm1Grid>/Notch2<tm1Grid> PMID:11171333
- Prickle1 (prickle planar cell polarity protein 1): Prickle1<tm1.2Asw>/Prickle1<tm1.2Asw> PMID:25190059
- Ret (ret proto-oncogene): Ret<tm1Mat>/Ret<tm1Mat> PMID:15340065; Ret<tm11(RET)Jmi>/Ret<tm11(RET)Jmi> PMID:16452504; Ret<tm8(RET)Jmi>/Ret<tm8(RET)Jmi> PMID:16452504
- Slit2 (slit guidance ligand 2): Slit2<tm1Matl>/Slit2<tm1Matl> PMID:15130495
- Spry1 (sprouty RTK signaling antagonist 1): Spry1<tm1.1Jdli>/Spry1<tm1.1Jdli> PMID:15691764
- Tcf21 (transcription factor 21): Tcf21<tm1Jrt>/Tcf21<tm1Jrt> PMID:10572052
- Wnt9b (WNT family member 9B): Wnt9b<tm1.1Amc>/Wnt9b<tm1.1Amc> PMID:16054034

Further genes annotated to more specific terms (38):
Wnt11 Lamc1 Gata3 Osr1 Foxd1 Mmp17 Dspp Itga8 Bcl2 Fat4 Lzts2 Kif26b Grem1 Btbd7 Fgf10 Ilk Plxnb2 Bmp4 Npnt Pax2 Ctnnbip1 Atmin Foxc1 Gdf11 Lgr4
Trps1 Mmp14 Six2 Lama5 Eya1 Sall1 Parva Fgfrl1 Dchs1 Emx2 Pbx1 Fgf7 Plxnb1
